Organism: Rattus norvegicus
Source: Reactome, Enrichment Map gene sets
Note: members projected from human orthologs

Genes (53):
Atp10a, Atp10b, Atp10d, Atp11a, Atp11b, Atp11c, Atp12a, Atp13a1, Atp13a2, Atp13a4, Atp13a5, Atp1a1, Atp1a2, Atp1a3, Atp1a4, Atp1b1, Atp1b2, Atp1b3, Atp2a1, Atp2a2, Atp2a3, Atp2b1, Atp2b2, Atp2b3, Atp2b4,
Atp2c1, Atp2c2, Atp4a, Atp4b, Atp7a, Atp7b, Atp8a1, Atp8a2, Atp8b1, Atp8b2, Atp8b3, Atp8b4, Atp9a, Atp9b, Calm3, Camk2a, Camk2b, Camk2d, Camk2g, Fxyd1, Fxyd2, Fxyd3, Fxyd4, Fxyd6, Fxyd7,
Pdzd11, Pln, Sri

Pathway: Ion transport by P-type ATPases
Identifier: R-RNO-936837.1
